glycylpeptide N-tetradecanoyltransferase activity
Bos taurus, Gene Ontology annotations

Catalysis of the reaction: tetradecanoyl-CoA + glycyl-peptide = CoA + N-tetradecanoylglycyl-peptide.

Identifier: GO:0004379
Synonyms: N-myristoyltransferase activity
Parent terms: is a myristoyltransferase activity
Aspect: molecular function
Evidence codes: EXP inferred from experiment; IBA biological aspect of ancestor; IEA electronic annotation; ISS sequence or structural similarity

Genes annotated directly (2):
- NMT1 (N-myristoyltransferase 1): enables, EXP PMID:8452528; IEA; IBA; ISS
- NMT2 (N-myristoyltransferase 2): enables, IEA; ISS; IBA
